Organism: Bos taurus
Source: Gene Ontology annotations
Aspect: biological process
Evidence codes: IEA electronic annotation; ISS sequence or structural similarity

Genes annotated directly (6):
- AQP4 (aquaporin 4): involved in, ISS
- SCNN1B (sodium channel epithelial 1 subunit beta): involved in, IEA
- SCNN1A (sodium channel epithelial 1 subunit alpha): involved in, ISS; IEA
- A0AAF6YHR7: involved in, IEA
- BPIFA1 (BPI fold containing family A member 1): involved in, ISS; IEA
- CFTR (CF transmembrane conductance regulator): involved in, ISS

Further genes annotated to more specific terms (6):
AQP2, AVPR2, AQP1, HYAL2, HAS2, WFS1

GO term: multicellular organismal-level water homeostasis
A chemical homeostatic process involved in the maintenance of a steady state level of water within extracellular body fluids, such as blood, xylem or phloem, of a multicellular organism. This is distinct from maintenance of cellular homeostasis, which occurs within a cell.
Identifier: GO:0050891
Synonyms: multicellular organismal water homeostasis
Parent terms: is a regulation of body fluid levels; is a multicellular organismal-level chemical homeostasis
Child terms with annotated genes: renal water homeostasis (7)
